Gene set: neurocognitive
Species: Homo sapiens
Database: Harmonizome dataset GeneRIF Biological Term Annotations
Set type: biological term
Association: gene-biological term associations from literature-supported statements describing functions of genes
Measurement: association by literature curation

Genes (41):
- GTF2I (general transcription factor IIi)
- CLU (clusterin)
- SNAP25 (synaptosome associated protein 25)
- C3 (complement C3)
- CD38 (CD38 molecule)
- TCF4 (transcription factor 4)
- TGFBR1 (transforming growth factor beta receptor 1)
- MECP2 (methyl-CpG binding protein 2)
- DIP2B (DIP2 acetate--CoA ligase B (putative))
- GTF2IRD1 (GTF2I repeat domain containing 1)
- OPRM1 (opioid receptor mu 1)
- PDYN (prodynorphin)
- YWHAE (tyrosine 3-monooxygenase/tryptophan 5-monooxygenase activation protein epsilon)
- PRNP (prion protein (Kanno blood group))
- DISC1 (DISC1 scaffold protein)
- FMR1 (fragile X messenger ribonucleoprotein 1)
- ZCCHC12 (zinc finger CCHC-type containing 12)
- NEUROG1 (neurogenin 1)
- COMT (catechol-O-methyltransferase)
- CSMD1 (CUB and Sushi multiple domains 1)
- PDSS1 (decaprenyl diphosphate synthase subunit 1)
- CFH (complement factor H)
- SLC6A3 (solute carrier family 6 member 3)
- MOG (myelin oligodendrocyte glycoprotein)
- LRP1 (LDL receptor related protein 1)
- TGFBR2 (transforming growth factor beta receptor 2)
- AUTS2 (activator of transcription and developmental regulator AUTS2)
- CD40LG (CD40 ligand)
- MAPK14 (mitogen-activated protein kinase 14)
- FKBP5 (FKBP prolyl isomerase 5)
- CYP2D6 (cytochrome P450 family 2 subfamily D member 6 (gene/pseudogene))
- DBH (dopamine beta-hydroxylase)
- DTNBP1 (dystrobrevin binding protein 1)
- OPRK1 (opioid receptor kappa 1)
- DRD2 (dopamine receptor D2)
- BDNF (brain derived neurotrophic factor)
- NRG1 (neuregulin 1)
- DRD4 (dopamine receptor D4)
- APOE (apolipoprotein E)
- SLCO1C1 (solute carrier organic anion transporter family member 1C1)
- SESN2 (sestrin 2)
